Organism: Homo sapiens
Source: Gene Ontology annotations
Aspect: biological process
Evidence codes: IEP expression pattern

Genes annotated directly (1):
- AQP1 (aquaporin 1 (Colton blood group)): involved in, IEP PMID:16814974

GO term: cerebrospinal fluid secretion
The regulated release of cerebrospinal fluid (CSF) from the choroid plexus of the lateral, third and fourth ventricles. The cerebrospinal fluid is a clear liquid that located within the ventricles, spinal canal, and subarachnoid spaces.
Identifier: GO:0033326
Synonyms: CSF secretion
Parent terms: is a body fluid secretion; is a secretion by tissue
